# NSD2 (nuclear receptor binding SET domain protein 2) (part 1 of 2)

Organism: Homo sapiens
Source: GTRD 20.06
Method: at least one ChIP-seq meta-cluster of the factor in the promoter, -1000 to +100 bp from the transcription start site

Bound genes (3270):
AADACL3, AAGAB, AASDH, AASDHPPT, ABALON, ABCA11P, ABCA15P, ABCA7, ABCB10, ABCB6, ABCC10, ABCC11, ABCC3, ABHD1, ABHD10, ABHD16A, ABHD17A, ABITRAM, ABL1, ABT1, ABTB2, AC000068.3, AC002310.2, AC002470.1, AC004069.1,
AC004461.2, AC004471.1, AC004839.2, AC004895.1, AC004917.1, AC005381.1, AC005394.1, AC005523.1, AC005614.1, AC005759.1, AC005828.4, AC005920.3, AC006017.1, AC006449.2, AC007014.2, AC007249.1, AC007637.1, AC007663.3, AC007731.3, AC008280.3, AC008406.1, AC008443.4, AC008572.1, AC008667.4, AC008735.1,
AC008738.1, AC008750.5, AC008760.2, AC008897.2, AC009097.4, AC009133.2, AC009403.2, AC010327.5, AC010336.6, AC010761.1, AC010969.2, AC011465.1, AC011466.1, AC011468.5, AC011773.1, AC011815.1, AC012313.7, AC012313.9, AC013472.2, AC013549.4, AC018552.2, AC018761.2, AC018761.3, AC020900.1, AC021549.1,
AC022201.2, AC023128.1, AC023790.2, AC024575.1, AC025287.3, AC025754.1, AC025766.1, AC026726.1, AC044849.1, AC055716.3, AC067817.1, AC068189.1, AC068580.1, AC068768.1, AC069185.1, AC073389.1, AC074286.1, AC079305.1, AC080129.1, AC083843.2, AC083880.1, AC084082.1, AC089999.1, AC090527.3, AC090559.2,
AC090970.2, AC091045.1, AC091564.2, AC093248.1, AC093523.1, AC098850.2, AC098934.4, AC103952.1, AC105275.2, AC105345.1, AC112220.2, AC116025.2, AC117383.1, AC118344.1, AC121761.2, AC126175.2, AC131009.3, AC131212.1, AC131934.1, AC132872.2, AC132872.3, AC133550.3, AC133552.5, AC134043.2, AC135178.4,
AC138932.5, AC139493.2, AC239868.3, AC243585.2, AC244250.1, AC245052.1, ACAA1, ACACA, ACAP2, ACAT1, ACCS, ACD, ACIN1, ACKR2, ACOT13, ACTB, ACTMAP, ACTN4, ACTR3C, ACVR1, ACVR1C, ACYP2, ADAMTS10, ADAMTS3, ADAMTS6,
ADAMTSL4, ADAP2, ADAR, ADCK1, ADCK5, ADGRF3, ADGRL1, ADGRL1-AS1, ADGRV1, ADSS2, ADTRP, AFDN, AFF4, AFG2B, AFTPH, AGO3, AGO4, AGPAT1, AGPAT3, AGPAT5, AGPS, AHCYL2, AHI1, AHI1-DT, AIFM3,
AIMP2, AJUBA, AK2, AKIRIN1, AKNAD1, AKR1A1, AKR1D1, AL008729.2, AL020996.3, AL020997.2, AL023806.2, AL031123.2, AL031666.3, AL033528.2, AL109811.4, AL118508.2, AL136115.1, AL137802.2, AL137856.1, AL138831.2, AL138916.1, AL139142.1, AL139286.2, AL158071.4, AL158152.2,
AL160004.1, AL162591.2, AL353708.1, AL356108.1, AL356488.2, AL359711.2, AL360268.1, AL360268.2, AL391863.1, AL392046.1, AL445685.1, AL449266.1, AL451085.1, AL606468.1, AL645608.8, AL645941.1, AL691482.3, AL732292.2, AL844908.1, ALDOC, ALG3, ALKBH2, ALOX12, ALOX5, AMACR,
AMFR, AMN1, AMPD2, ANAPC5, ANK1, ANKH, ANKHD1, ANKIB1, ANKRD11-AS2, ANKRD11-DT, ANKRD13A, ANKRD13C-DT, ANKRD2, ANKRD23, ANKRD36B, ANKRD39, ANKRD46, ANKRD49, ANKRD52, ANKRD54, ANKS3, ANO10, ANO6, ANXA11, ANXA6,
ANXA9, AOPEP, AP000240.1, AP000350.5, AP000769.2, AP000894.4, AP001267.2, AP001412.1, AP001469.2, AP001469.3, AP002433.1, AP002478.2, AP003031.1, AP003068.1, AP005137.2, AP006621.1, AP1AR, AP2S1, APH1A, APLP1, APOC4, APRT, AQP1, AQP6, AQR,
ARF1, ARFIP1, ARFRP1, ARHGAP21, ARHGAP22, ARHGAP24, ARHGAP26, ARHGAP28, ARHGDIA, ARHGEF1, ARHGEF10, ARHGEF2, ARHGEF37, ARID1B, ARID5B, ARL14EP, ARL2BP, ARL6IP6, ARL8A, ARL8B, ARMC10, ARMC2, ARMH3, ARPC3, ARPC5,
ARRDC2, ARV1, ARVCF, ASAP2, ASCC1, ASCC3, ASF1B, ASNSD1, ASPH, ASPSCR1, ATAD3A, ATG16L2, ATG5, ATP13A1, ATP13A4, ATP2A2, ATP2B1, ATP2B4, ATP5IF1, ATP5MC1, ATP5MC2, ATP5MJ, ATP5PDP1, ATP5PF, ATP6V0E1P1,
ATP6V1C1, ATP6V1E2, ATP6V1F, ATP6V1G2, ATP6V1H, ATP8A1, ATP8B1-AS1, ATR, ATRAID, ATXN2, ATXN7L1, AUNIP, B3GALNT2, B3GLCT, B4GALNT1, B4GAT1, B4GAT1-DT, BACH1-IT3, BAD, BAIAP2, BAK1, BANF1, BANP, BATF2, BAZ2A,
BBC3, BBLN, BBS10, BBS4, BBS7, BBS7-DT, BBX, BCAP29, BCAS3, BCKDHB, BCL10, BCL9L, BCLAF1, BCR, BCRP4, BCRP8, BEST1, BEST3, BET1, BICRAL, BID, BIRC6, BLM, BLOC1S6, BMS1,
BMS1P1, BOD1L1, BPGM, BPHL, BPIFB9P, BPNT2, BRCA2, BRCC3, BRD2, BRD8, BRF2, BRIX1, BROX, BRPF1, BSCL2, BSDC1, BSG, BTBD10, BTBD9, BTF3, BTN3A2, BTN3A3, BTNL12P, BZW2, C10orf71,
C10orf88, C10orf88B, C11orf58, C12orf76, C14orf93, C15orf61, C16orf95, C19orf25, C19orf44, C19orf81, C1orf105, C1orf56, C1orf74, C1QL4, C2, C20orf203, C20orf204, C22orf39, C2CD2, C2CD2L, C2CD3, C2orf42, C2orf92, C3orf38, C3orf80,
C3orf86P, C4orf33, C5orf24, C6orf120, C6orf136, C6orf62, C9orf78, CALB1, CALR3, CALU, CAMKMT, CAMTA1, CAND1, CANX, CAPN2, CAPZB, CARD8, CARS2, CASC3, CASP2, CASP3, CAST, CATSPERG, CAV2, CAV2-DT,
CBFA2T2, CBLL1, CBLL1-AS1, CBR3-AS1, CCAR1, CCDC102B, CCDC146, CCDC150, CCDC174, CCDC24, CCDC28B, CCDC32, CCDC34, CCDC39-AS1, CCDC43, CCDC47, CCDC57, CCDC59, CCDC7, CCDC83, CCDC88B, CCDC91, CCDC97, CCHCR1, CCL26,
CCL5, CCNB1, CCNC, CCNE2, CCNJL, CCR4, CCS, CCSER2, CCT5, CCT8, CD101-AS1, CD164, CD19, CD22, CD27-AS1, CD34, CD37, CD44, CD46, CD59, CD63, CD68, CD79A, CDC40, CDC42,
CDC50A, CDC6, CDCP1, CDH24, CDK11A, CDK13, CDK2AP2, CDK5RAP2, CDKN2C, CDR2, CDT1, CDYL, CELF1, CENPK, CENPL, CENPQ, CENPS, CENPS-CORT, CEP104, CEP120, CEP128, CEP170, CEP19, CEP192, CEP192P1,
CEP290, CEP350, CEP83, CEP83-DT, CEPT1, CFAP119, CFAP20, CFAP210, CFAP43, CFAP57, CFB, CGGBP1, CHCHD2, CHCHD2P1, CHCHD7, CHD1, CHD2, CHEK1, CHFR, CHLSN, CHML, CHMP5, CHST11, CHTOP, CIAO3,
CIAPIN1, CIC, CIDECP1, CILK1, CIMAP3, CISD1, CIZ1, CKAP2, CKAP2-DT, CKAP2L, CKMT2-AS1, CKS2, CLASP2, CLCC1, CLCF1, CLCN2, CLDN5, CLEC16A, CLEC2D, CLEC5A, CLHC1, CLIP1, CLK3, CLTC, CLTCL1,
CLUL1, CMC4, CMIP, CNBD2, CNIH3, CNN2, CNNM2, CNOT1, CNOT10, CNOT4, CNPY2, CNST, CNTNAP2, CNTRL, CNTROB, COG2, COG8, COL6A4P1, COMMD1, COMMD10, COMMD2, COMT, COMTD1, COP1, COPG2,
COPS7B, COPS8, COPS8-DT, COPZ1, COQ10A, COQ4, COQ9, CORO2A, COX5B, CP, CPEB3, CPSF4L, CPT2, CRADD, CRBN, CREB3L2, CREB3L3, CREBRF, CREBZF, CREG1, CREM, CRIPT, CRKL, CRLS1, CROCCP2,
CROCCP3, CRTC3-AS1, CRYBG2, CRYZL1, CS, CSAD, CSDE1, CSF3R, CSK, CSMD1, CSNK1A1, CSNK1D, CSTF2, CTCFL, CTDSPL2, CTH, CTSA, CTSB, CTSD, CTTN, CTU1, CUL9, CUTALP, CUX1, CWC15,
CWC27, CXXC1, CYB561, CYB5R4, CYBRD1, CYCS, CYP2R1, CYP4V2, CYP51A1, CYTH1, CYTH2, DACT3, DACT3-AS1, DAG1, DAP3, DAPK3, DARS2, DAZAP1, DBF4, DBIL5P, DBNL, DCAF15, DCAF16, DCAF6, DCAF7,
DCAKD, DCDC1, DCTD, DCTN1, DCTN2, DCTPP1, DDAH2, DDB1, DDB2, DDHD1, DDR1, DDR2, DDX19B, DDX42, DDX43, DDX46, DDX50, DECR2, DEDD2, DENND1B, DENND2B, DENR, DEPDC1-AS1, DEPTOR, DFFB,
DGCR2, DGCR6L, DGCR8, DGKA, DGKZ, DHPS, DHTKD1, DHX30, DIABLO, DIP2A, DIS3L, DIXDC1, DKC1, DKKL1, DLD, DLG1, DLGAP4, DLL1, DLX1, DMTF1, DMWD, DNAAF5, DNAH14, DNAJA2, DNAJA2-DT,
DNAJB11, DNAJB14, DNAJB9, DNAJC1, DNAJC10, DNAJC16, DNAJC17, DNAJC19, DNAJC21, DNAJC24, DNAJC25, DNAJC25-GNG10, DNAJC28, DNAJC4, DNASE1, DNASE2, DNHD1, DNM1, DNM2, DNMT3A, DNMT3B, DOK3, DONSON, DOP1A, DOP1B,
DPAGT1, DPCD, DPH3, DPH5, DPH5-DT, DPP3, DPP7, DPP9, DPY19L4, DR1, DRAM2, DRC1, DRC3, DRC9, DSCR9, DSG2, DSTYK, DTD1, DTWD1, DTX4, DUS2, DUS3L, DUSP13B, DUX4L17, DUX4L18,
DXO, DYNC1H1, DYNC2I1, DYNC2I2, DYNLT2, DYNLT4, DYRK3, E2F3, EBNA1BP2, ECHDC2, ECI1, ECSIT, EDC4, EDEM2, EDF1, EEA1, EEF1A1, EEF1A1P23, EEF1AKMT2, EEF1D, EEF1E1, EEF2, EEF2K, EFCAB13, EFHC1,
EFL1, EFNA1, EFTUD2, EGFL7, EGLN2, EHD1, EHMT1, EHMT2, EID1, EID2B, EIF1AD, EIF2D, EIF3H, EIF3IP2, EIF3L, EIF3M, EIF4A1, EIF4G1, EIF4G3, EIF4H, EIF5, EIF6, ELF3, ELOA-AS1, ELOVL1,
ELP1, ELP4, EMC1-AS1, EMC10, EMC4, EMSY, ENDOG, ENHO, ENKUR, ENPP3, ENSA, ENSG00000004866, ENSG00000111850, ENSG00000116957, ENSG00000124224, ENSG00000125695, ENSG00000130703, ENSG00000142539, ENSG00000144785, ENSG00000145075, ENSG00000145979, ENSG00000156273, ENSG00000163156, ENSG00000169093, ENSG00000176700,
ENSG00000176912, ENSG00000177337, ENSG00000182912, ENSG00000183169, ENSG00000183308, ENSG00000184220, ENSG00000186301, ENSG00000189295, ENSG00000196951, ENSG00000197536, ENSG00000197912, ENSG00000202360, ENSG00000203761, ENSG00000206145, ENSG00000211682, ENSG00000213160, ENSG00000214439, ENSG00000214761, ENSG00000214796, ENSG00000215154, ENSG00000215156, ENSG00000215158, ENSG00000215811, ENSG00000217027, ENSG00000217372,
ENSG00000217488, ENSG00000217643, ENSG00000217801, ENSG00000217897, ENSG00000218502, ENSG00000219273, ENSG00000220347, ENSG00000223473, ENSG00000223635, ENSG00000223653, ENSG00000223734, ENSG00000223745, ENSG00000223797, ENSG00000223946, ENSG00000224032, ENSG00000224063, ENSG00000224086, ENSG00000224157, ENSG00000224311, ENSG00000224321, ENSG00000224467, ENSG00000224897, ENSG00000224916, ENSG00000225173, ENSG00000225711,
ENSG00000225739, ENSG00000225808, ENSG00000225813, ENSG00000226148, ENSG00000226284, ENSG00000226435, ENSG00000226553, ENSG00000227072, ENSG00000227406, ENSG00000227540, ENSG00000227671, ENSG00000227702, ENSG00000227775, ENSG00000228043, ENSG00000228293, ENSG00000228327, ENSG00000228432, ENSG00000228702, ENSG00000228948, ENSG00000229048, ENSG00000229497, ENSG00000229766, ENSG00000229988, ENSG00000230021, ENSG00000230337,
ENSG00000230485, ENSG00000230530, ENSG00000230658, ENSG00000231222, ENSG00000231468, ENSG00000231471, ENSG00000232098, ENSG00000232121, ENSG00000232273, ENSG00000232467, ENSG00000232608, ENSG00000232783, ENSG00000232830, ENSG00000233396, ENSG00000233797, ENSG00000233929, ENSG00000233975, ENSG00000234350, ENSG00000234678, ENSG00000235042, ENSG00000235189, ENSG00000235214, ENSG00000235816, ENSG00000235879, ENSG00000235967,
ENSG00000236021, ENSG00000236073, ENSG00000236208, ENSG00000236540, ENSG00000236617, ENSG00000236703, ENSG00000236741, ENSG00000237004, ENSG00000237298, ENSG00000237329, ENSG00000237436, ENSG00000237499, ENSG00000237517, ENSG00000237945, ENSG00000239969, ENSG00000240122, ENSG00000240435, ENSG00000240579, ENSG00000242073, ENSG00000242162, ENSG00000243193, ENSG00000244479, ENSG00000244556, ENSG00000245750, ENSG00000248521,
ENSG00000249069, ENSG00000249209, ENSG00000249307, ENSG00000249372, ENSG00000249888, ENSG00000250159, ENSG00000250600, ENSG00000250644, ENSG00000250666, ENSG00000253120, ENSG00000253126, ENSG00000253234, ENSG00000253394, ENSG00000253395, ENSG00000253633, ENSG00000253701, ENSG00000253794, ENSG00000253822, ENSG00000253823, ENSG00000254275, ENSG00000254518, ENSG00000254635, ENSG00000254678, ENSG00000254779, ENSG00000254879,
ENSG00000254884, ENSG00000254929, ENSG00000254979, ENSG00000255232, ENSG00000255326, ENSG00000255606, ENSG00000255663, ENSG00000256825, ENSG00000256950, ENSG00000257390, ENSG00000257433, ENSG00000257488, ENSG00000258017, ENSG00000258082, ENSG00000258373, ENSG00000258539, ENSG00000258665, ENSG00000258677, ENSG00000258968, ENSG00000259215, ENSG00000259315, ENSG00000259316, ENSG00000259556, ENSG00000259595, ENSG00000259632,
ENSG00000259699, ENSG00000260000, ENSG00000260101, ENSG00000260156, ENSG00000260170, ENSG00000260371, ENSG00000260526, ENSG00000260742, ENSG00000260836, ENSG00000260924, ENSG00000260927, ENSG00000261326, ENSG00000261332, ENSG00000261420, ENSG00000261717, ENSG00000262633, ENSG00000262810, ENSG00000262879, ENSG00000263293, ENSG00000263585, ENSG00000263884, ENSG00000263963, ENSG00000264066, ENSG00000264772, ENSG00000264834,
ENSG00000265028, ENSG00000265257, ENSG00000265342, ENSG00000265907, ENSG00000266441, ENSG00000266575, ENSG00000266904, ENSG00000267375, ENSG00000267395, ENSG00000267518, ENSG00000267691, ENSG00000268614, ENSG00000268784, ENSG00000268797, ENSG00000269032, ENSG00000269921, ENSG00000270136, ENSG00000270200, ENSG00000270495, ENSG00000270549, ENSG00000270876, ENSG00000270917, ENSG00000271490, ENSG00000272057, ENSG00000272081,
ENSG00000272145, ENSG00000272410, ENSG00000272617, ENSG00000272645, ENSG00000272894, ENSG00000273112, ENSG00000273154, ENSG00000273155, ENSG00000273297, ENSG00000274259, ENSG00000274430, ENSG00000274647, ENSG00000276100, ENSG00000276302, ENSG00000276784, ENSG00000276873, ENSG00000277599, ENSG00000278050, ENSG00000278144, ENSG00000278200, ENSG00000278217, ENSG00000278236, ENSG00000278864, ENSG00000279346, ENSG00000279362,
ENSG00000279368, ENSG00000279370, ENSG00000279407, ENSG00000279430, ENSG00000279504, ENSG00000279713, ENSG00000279742, ENSG00000279753, ENSG00000279821, ENSG00000279865, ENSG00000279879, ENSG00000279981, ENSG00000280129, ENSG00000280149, ENSG00000280186, ENSG00000280426, ENSG00000280607, ENSG00000281010, ENSG00000281126, ENSG00000282024, ENSG00000282682, ENSG00000282870, ENSG00000282907, ENSG00000282995, ENTPD6,
EPB41, EPB41L3, EPC2, EPG5, EPRS1, EPS8L1, ERBB3, ERCC4, ERCC6, ERCC8, EREG, ERI2, ERLIN2, ERMAP, ERMARD, ESCO1, ESRRA, ESS2, ESYT1, ETNPPL, EXO1, EXOC2, EXOC4, EXOSC3, EXOSC4,
EXTL1, EYA3, EZR, F11R, FAABTP, FAAH, FAAP20, FAAP24, FABP3, FABP5P3, FADS2, FAF1, FAIM, FALEC, FAM114A2, FAM120A, FAM120B, FAM13A, FAM174A-DT, FAM178B, FAM185A, FAM193A, FAM219B, FAM220A, FAM227B,
FAM229B, FAM234A, FAM24B, FAM66B, FAM76A, FAM78A, FANCA, FANCD2, FARS2, FASN, FASTKD1, FAXDC2, FBH1, FBXL13, FBXL17, FBXL18, FBXO22, FBXO24, FBXO31, FBXO4, FBXO42, FBXO46, FBXW4P1, FCGR2A, FCHO2,
FCMR, FDFT1, FEM1A, FGD6, FIBP, FJX1, FKBP5, FLAD1, FLOT1, FLT1P1, FLVCR1, FLVCR1-DT, FMC1, FMC1-LUC7L2, FN1, FNDC11, FOXJ3, FOXK2, FOXN2, FOXP4, FPGT, FRG1CP, FRG1HP, FRYL, FSIP1,
FST, FUS, FUT8, FYCO1, FYN, FYTTD1, G3BP2, GAB1, GABPA, GALE, GALK2, GALM, GALNT10, GALNT11, GALNT12, GAREM1, GAREM2, GARIN5A, GARS1, GART, GAS2, GATAD2A, GATC, GATD1-DT, GATM,
GBA1LP, GCC2, GCHFR, GCK, GCLC, GCN1, GCSH, GDAP1, GDI2, GDPD3, GDPD5, GEMIN4, GEMIN6, GET1, GGACT, GGTLC2, GIPR, GLB1, GLCCI1, GLIPR1L1, GLO1, GLUD1P2, GMDS, GMDS-DT, GMNN,
GNA13, GNAI3, GNAS, GNB1, GNB1L, GNL2, GNL3, GOLGA2, GOLGA7, GOPC, GOSR2, GOT2, GPAT3, GPAT4, GPATCH1, GPBP1L1, GPD2, GPI, GPN2, GPNMB, GPR137, GPR146, GPR160, GPR162, GPR199P,
GPS1, GPS2, GRB2, GRK2, GRM1, GRSF1, GSAP, GSDMD, GSTM2, GSTZ1, GTF2F1, GTF2H4, GTF2H5, GTF2I, GTF2I-AS1, GTF3C6, GUSB, GUSBP1, GXYLT1, GYS1, H1-2, H1-3, H2AC12, H2AC14, H2BC11,
H2BC12, H2BC26, H2BC4, H2BC5, H2BC6, H2BC8, H3-3B, H3C5P, H4C16, HABP4, HADH, HAGH, HAT1, HAUS3, HAUS5, HAUS5-DT, HAVCR2, HBD, HBP1, HBS1L, HCFC1R1, HCG25, HCG27, HCG9, HCN3,
HDAC11, HDAC11-AS1, HDAC3, HDAC5, HDAC7, HDGF, HECA, HELZ, HEMK2, HERC1, HEYL, HGH1, HGS, HHEX, HIBCH, HIC2, HIRA, HIVEP1, HLA-DMA, HLA-E, HLCS, HM13, HMCN1, HMGB2, HMGB3P22,
HMGCL, HMGCR, HMGCS1, HMGN1P12, HMGXB3, HMOX2, HNRNPA3, HNRNPH1, HNRNPLL, HNRNPM, HNRNPR, HNRNPU, HNRNPUL1, HOMER1, HOMEZ, HOOK2, HOXB-AS4, HOXB3, HOXB7, HPCAL1, HSD17B3, HSD17B6, HSD17B7, HSPA13, HSPA1A,
HSPA1B, HSPA1L, HSPA5-DT, HSPA9, HSPB1, HSPB6, HSPG2, HTR5A, HTR7P1, HTT, HTT-AS, HYAL1, HYCC1, IARS1, IBA57, ICA1, ICAM2, ICE1, ICE2, IDH3B, IER5, IFNAR1, IFRD1, IFT172, IFT46,
IFT54, IFT57, IFT70A, IGLC2, IGLC6, IGLC7, IGLV1-36, IGLV1-44, IGLV1-47, IGLV1-51, IGLV2-28, IGLV3-19, IGLV3-21, IGLV3-32, IGLV3-7, IGLV4-60, IGLV6-57, IGLV9-49, IGLVV-58, IGLVV-66, IKBKG, IKZF3, IKZF4, IL10, IL10RA
